# satellite dna binding

Organism: Homo sapiens
Source: Harmonizome dataset GO Molecular Function Annotations 2015
Set type: molecular function

Interacting selectively and non-covalently with satellite DNA, the many tandem repeats (identical or related) of a short basic repeating unit; many have a base composition or other property different from the genome average that allows them to be separated from the bulk (main band) genomic DNA. (Gene Ontology, GO_0003696)

Genes (7):
- CENPB (centromere protein B)
- HEY2 (hes related family bHLH transcription factor with YRPW motif 2)
- MBD4 (methyl-CpG binding domain 4, DNA glycosylase)
- MBD2 (methyl-CpG binding domain protein 2)
- MLH3 (mutL homolog 3)
- HEY1 (hes related family bHLH transcription factor with YRPW motif 1)
- HEYL (hes related family bHLH transcription factor with YRPW motif like)

Link: http://amigo.geneontology.org/amigo/term/GO:0003696
